Aurkb (aurora kinase B) (part 1 of 2)
Mus musculus, TFLink, small- and large-scale evidence

Targets (3639):
1500011B03Rik, 1700009N14Rik, 1700010I14Rik, 1700020N01Rik, 1700034E13Rik, 1700113H08Rik, 1700122O11Rik, 1810024B03Rik, 1810062G17Rik, 2310009B15Rik, 2310033P09Rik, 2310061I04Rik, 2610008E11Rik, 2610028H24Rik, 2810021J22Rik, 3110001I22Rik, 3110070M22Rik, 4833439L19Rik, 4921513I03Rik, 4930447C04Rik, 4930553M12Rik, 4931422A03Rik, 4933409G03Rik, 4933424G06Rik, 4933427D14Rik,
4933430I17Rik, 6430550D23Rik, 9530068E07Rik, A130051J06Rik, A430033K04Rik, A630001G21Rik, A630010A05Rik, A730071L15Rik, A830005F24Rik, A930009A15Rik, Aacs, Aadat, Aars2, Aarsd1, Aatk, AB124611, Abca1, Abca15, Abca17, Abca3, Abca7, Abca8a, Abcc1, Abce1, Abcf2,
Abcf3, Abcg4, Abhd11, Abhd14a, Abhd14b, Abhd17a, Abhd4, Abi2, Abi3, Ablim1, Abraxas2, Abtb3, Acaa1a, Acad8, Acap1, Acat2, Acbd5, Accs, Acer3, Ache, Acin1, Acly, Aco2, Acox3, Acp1,
Acp2, Acsbg1, Acsl1, Acsl6, Acss1, Actl10, Actr10, Actr6, Adam10, Adam12, Adam15, Adam17, Adam1b, Adam2, Adam23, Adam32, Adamts2, Adamts6, Adamts7, Adap1, Adar, Adat1, Adcy3, Add3, Adgra3,
Adgrl2, Adgrv1, Adh5, Adh7, Adipoq, Adipor2, Adora1, Adprs, Adsl, Aebp2, Aff4, Afg2a, Afp, Agbl1, Aggf1, Ago3, Agpat1, Agpat3, Agpat4, Agtpbp1, Agxt2, Ahctf1, Ahcyl2, Ahdc1, Aif1,
Aifm3, Aim2, Airim, Ak2, Akap12, Akap8, Akap9, Akr1a1, Akr1c13, Akt1, Aldh18a1, Aldh1l1, Aldh5a1, Aldh6a1, Aldoc, Alg2, Alg3, Alkbh4, Alkbh7, Alms1, Alox8, Aloxe3, Alpk3, Als2, Alx1,
Alyref, Amdhd2, Amigo2, Amigo3, Amn1, Ampd1, Amy1, Amy2a1, Amz1, Amz2, Anapc1, Anapc10, Anapc15, Anapc2, Angel1, Angel2, Angptl1, Ankfn1, Ankhd1, Ankle1, Ankrd13b, Ankrd16, Ankrd24, Ankrd33b, Ankrd40,
Ankrd42, Ankrd54, Ankrd66, Ankrd69, Ankzf1, Anp32e, Anxa1, Anxa2, Anxa3, Anxa4, Anxa5, Aox3, Ap1g1, Ap1s2, Ap2b1, Ap2s1, Apbb2, Apc, Aph1a, Aplf, Apmap, Apob, Apoe, Apold1, Apool,
Aqp9, Araf, Arap1, Arap2, Arcn1, Arel1, Arfgap1, Arfgap2, Arfgef1, Arfip2, Arfrp1, Arhgap11a, Arhgap12, Arhgap15, Arhgap18, Arhgap21, Arhgap25, Arhgap4, Arhgap45, Arhgef1, Arhgef10, Arhgef10l, Arhgef12, Arhgef2, Arhgef7,
Arid2, Arid4a, Arid4b, Arih2, Arl1, Arl10, Arl13b, Arl4a, Arl5b, Arl6ip1, Arl8a, Arl8b, Armc1, Armc7, Armc9, Armcx5, Arnt, Arpc3, Arpp19, Arpp21, Arrb1, Arrb2, Arrdc1, Arrdc3, Arsa,
Arsk, Art3, Arvcf, Asb16, Asb4, Asb6, Ascl4, Asic5, Asnsd1, Aspa, Aspscr1, Astn1, Atad1, Atad3a, Atad5, Atf1, Atf7ip, Atg13, Atg16l1, Atg16l2, Atg2a, Atg4d, Atg7, Atg9a, Atoh8,
Atosa, Atp11a, Atp13a1, Atp1a1, Atp1a2, Atp1b1, Atp2c1, Atp5f1c, Atp5mc1, Atp5me, Atp5mk, Atp5pf, Atp6ap1, Atp6v0a1, Atp6v1b1, Atp6v1e1, Atp6v1g2, Atp6v1h, Atp8b2, Atxn2, AU040320, Aurka, Aurkaip1, Aven, B230104I21Rik,
B230307C23Rik, B3galnt2, B3gat2, B3gnt7, B4galt5, Bag1, Bag6, Bahcc1, Baiap3, Bank1, Banp, Bap1, Bard1, Baz1a, Baz1b, Baz2b, Bbox1, Bbs5, Bbs9, Bbx, BC024978, BC025920, BC035947, BC049762, BC051142,
Bcam, Bcas1, Bcas2, Bcas3, Bcat2, Bcl11a, Bcl2l14, Bcs1l, Bdkrb1, Bean1, Best2, Bfar, Bfsp2, Bgn, Bicd1, Bin3, Birc3, Birc6, Blnk, Bloc1s1, Bltp1, Blvra, Blzf1, Bmal2, Bmf,
Bmp10, Bms1, Bnip3, Bola3, Boll, Borcs5, Borcs6, Borcs7, Borcs8, Bpi, Brat1, Brcc3, Brd10, Brd2, Brd8, Brd8dc, Brf2, Brix1, Brme1, Brox, Brpf1, Brpf3, Bsdc1, Bst2, Btbd10,
Btbd19, Btbd3, Bub1b, C1qc, C1qtnf12, C2cd3, C3, C8b, Ca11, Ca8, Cabp2, Cacna1s, Cacnb2, Cacul1, Cage1, Calcrl, Calhm2, Caln1, Calr3, Camk2d, Camkv, Cant1, Cap1, Capn10, Card11,
Card14, Card6, Cars1, Cars2, Cask, Casp8, Casp8ap2, Cast, Casz1, Catip, Catsper2, Catspere2, Cblif, Cbr4, Cc2d1a, Ccar1, Ccdc102a, Ccdc110, Ccdc117, Ccdc12, Ccdc122, Ccdc136, Ccdc141, Ccdc146, Ccdc15,
Ccdc152, Ccdc157, Ccdc162, Ccdc163, Ccdc167, Ccdc174, Ccdc191, Ccdc196, Ccdc201, Ccdc25, Ccdc28a, Ccdc28b, Ccdc30, Ccdc34, Ccdc47, Ccdc51, Ccdc59, Ccdc61, Ccdc73, Ccdc77, Ccdc7a, Ccdc83, Ccdc86, Ccdc88a, Ccdc88b,
Ccdc93, Ccl27a, Ccl9, Ccndbp1, Ccng1, Ccnl1, Ccnl2, Ccno, Ccnt1, Ccp110, Ccr8, Cct6b, Cct8, Cd180, Cd2, Cd200r4, Cd22, Cd274, Cd320, Cd37, Cd3g, Cd40, Cd5, Cd53, Cd63,
Cd7, Cd72, Cd74, Cd79a, Cd82, Cd86, Cdadc1, Cdan1, Cdc123, Cdc23, Cdc25b, Cdc25c, Cdc26, Cdc37, Cdc42bpa, Cdc42ep1, Cdc42ep4, Cdc42se2, Cdc45, Cdc50a, Cdc7, Cdca3, Cdca5, Cdca7, Cdca8,
Cdh17, Cdh2, Cdh23, Cdin1, Cdk1, Cdk10, Cdk14, Cdk16, Cdk20, Cdk4, Cdk5rap2, Cdk6, Cdk7, Cdk9, Cdkal1, Cdkl1, Cdkl4, Cdkl5, Cdkn1a, Cdkn2c, Cdkn3, Cdpf1, Cebpz, Celsr1, Cenatac,
Cenpa, Cenpc1, Cenpf, Cenpi, Cenpl, Cenps, Cenpw, Cenpx, Cep120, Cep170, Cep20, Cep250, Cep295, Cep57, Cep70, Cep85l, Cep89, Cers4, Ces1f, Cfap126, Cfap210, Cfap251, Cfap298, Cfap46, Cfap54,
Cfap57, Cfap61, Cfap69, Cfi, Cfp, Chat, Chchd2l2, Chchd4, Chchd5, Chchd7, Chd2, Chd6, Chdh, Chek1, Chfr, Chid1, Chil5, Chit1, Chm, Chmp1b2, Chmp2a, Chmp3, Chmp5, Chmp7, Chpf2,
Chrna1, Chrna9, Chtop, Churc1, Ciao3, Cib3, Cic, Cilk1, Cimap3, Cinp, Cip2a, Cirbp, Cisd3, Cit, Ckap2l, Ckap5, Cklf, Clasp1, Clcc1, Clcn7, Clcnka, Cldn11, Clec16a, Clec2i, Clic1,
Clip1, Clk1, Clk2, Clk4, Cln6, Clp1, Clpb, Clpp, Clptm1, Clstn3, Clta, Cltb, Cltc, Cltrn, Cmah, Cmtm6, Cnbp, Cnep1r1, Cnga1, Cnn3, Cnot1, Cnot12, Cnot2, Cnot3, Cnot8,
Cnpy4, Cnst, Cntrl, Cntrob, Coa5, Coasy, Cog1, Cog4, Cog7, Coil, Col11a1, Col14a1, Col1a1, Col26a1, Col4a3, Col4a6, Col8a1, Col9a1, Colgalt1, Commd1, Commd5, Commd6, Commd8, Commd9, Cop1,
Copb2, Copg1, Cops2, Cops7a, Cops7b, Cops8, Cops9, Copz1, Coq2, Coq6, Coq7, Coq8b, Coro2b, Coro7, Cox16, Cox17, Cox18, Cox19, Cox5b, Cox5b-ps, Cox6c, Cox7a2, Cox7b, Cox7c, Cox8a,
Cpap, Cpeb3, Cpm, Cpne1, Cpne3, Cpne7, Cpox, Cpsf2, Cpsf3, Cpsf4, Cpsf7, Cpt1a, Crabp2, Cradd, Cramp1, Crb1, Crbn, Crct1, Creb3, Creb3l2, Creld1, Crem, Crmp1, Crnkl1, Crocc,
Crybg2, Csf2ra, Csnk1g2, Csnk1g3, Csnk2a1, Csnk2a2ip, Csnk2b, Cspp1, Cstdc2, Cstf1, Cstf2t, Cstf3, Ct45a, Ctbp2, Ctdp1, Ctdspl, Ctf2, Ctla2a, Ctnna3, Ctnnb1, Ctnnbl1, Ctsh, Ctsm, Cttn, Ctu1,
Cwc22, Cwc25, Cwf19l2, Cxcr4, Cxcr5, Cxxc1, Cyb5a, Cyb5rl, Cybc1, Cycs, Cyfip2, Cyp2d40, Cyp2u1, Cyp2w1, Cyp4b1, Cystm1, Cyth1, Cyth4, Cyyr1, Czib, D2hgdh, D3Ertd751e, D430041D05Rik, D7Ertd443e, D830039M14Rik,
D8Ertd738e, D930020B18Rik, Dad1, Daglb, Dalrd3, Dap, Dapk3, Dapp1, Dars2, Dbnl, Dbp, Dcbld1, Dcbld2, Dclre1a, Dclre1c, Dcp1a, Dcps, Dctn3, Dctn4, Dctn5, Dctpp1, Dcun1d3, Ddah1, Ddrgk1, Ddx10,
Ddx17, Ddx18, Ddx25, Ddx39a, Ddx42, Ddx51, Ddx55, Ddx56, Defb33, Dennd10, Dennd1a, Dennd1c, Dennd2a, Dennd3, Dennd4a, Dennd4b, Depdc1a, Derl1, Des, Desi1, Desi2, Dexi, Dffa, Dgat1, Dguok,
Dhps, Dhrs7b, Dhx15, Dhx33, Dhx34, Dhx36, Dhx8, Diablo, Diaph2, Dido1, Dip2b, Dipk1a, Dipk1b, Dkc1, Dld, Dlgap5, Dlk1, Dmac1, Dmac2, Dmp1, Dmrtb1, Dmwd, Dnaaf10, Dnaaf5, Dnah10,
Dnai7, Dnaja1, Dnaja3, Dnajb14, Dnajb2, Dnajc13, Dnajc16, Dnajc5g, Dnajc8, Dnal4, Dnase2a, Dnhd1, Dnmbp, Dnmt3a, Dntt, Dock3, Dohh, Dok3, Dok7, Dop1a, Dpep2, Dpf2, Dph1, Dph2, Dph3,
Dph5, Dph7, Dpm2, Dpp7, Dpysl2, Dpysl3, Dpysl5, Drc11l, Drc3, Dst, Dstyk, Dtd1, Dthd1, Dtwd1, Dtwd2, Dtx3l, Dtx4, Dus2, Dusp11, Dusp14, Dusp16, Dusp19, Dusp2, Dusp23, Dux,
Dvl2, Dydc2, Dync1i1, Dync2h1, Dynll1, Dynlrb2, Dyrk4, Dytn, E030025P04Rik, Eaf2, Eapp, Ebf1, Ece2, Ecpas, Ecscr, Ect2l, Eda2r, Edc4, Edem2, Edem3, Edf1, Edrf1, Eed, Eef1akmt1, Eef1akmt4,
Eeig1, Efcab6, Efcab8, Efhb, Efna1, Egf, Egfem1, Egfr, Egln2, Ehd1, Ehd4, Ei24, Eif1, Eif2ak1, Eif2ak4, Eif2b1, Eif2b3, Eif2b5, Eif2s2, Eif3c, Eif3f, Eif3h, Eif4a1, Eif4a2, Eif4ebp2,
Eif4g2, Eif4g3, Eif5a, Eif5b, Eipr1, Elavl4, Elf5, Ell3, Eloc, Elof1, Elovl5, Elovl7, Elp4, Emc1, Emc2, Emc4, Emd, Eme1, Eme2, Emid1, Emx2, Engase, Eno3, Enoph1, Enpep,
Ensa, Enthd1, Entpd1, Entpd6, Epb41l1, Epg5, Ephb2, Ephb6, Epm2aip1, Eprs1, Eps15l1, Eps8l2, Epsti1, Ercc3, Ercc6l2, Erfe, Ergic1, Ergic2, Ergic3, Eri3, Ermp1, Erp44, Esam, Esco2, Esd,
Esf1, Espl1, Espn, Esr1, Esrp1, Ess2, Etfb, Etfrf1, Evi2a, Evi2b, Evi5l, Evl, Exo5, Exoc1, Exoc3, Exoc4, Exosc2, Exosc4, Extl1, Eya2, Ezh2, Faap20, Fadd, Faf1, Fahd2a,
Faiml, Fam107b, Fam111a, Fam117a, Fam131a, Fam131b, Fam161a, Fam161b, Fam184a, Fam185a, Fam216a, Fam227b, Fam229b, Fam234b, Fam32a, Fam53b, Fam53c, Fam72a, Fam76b, Fancd2, Farsa, Fastkd1, Fastkd5, Fau, Fbf1,
Fbh1, Fbl, Fbxl18, Fbxl3, Fbxl6, Fbxl9, Fbxo17, Fbxo22, Fbxo30, Fbxo32, Fbxo33, Fbxo38, Fbxo40, Fbxo46, Fbxo9, Fbxw16, Fbxw7, Fcer2a, Fcf1, Fcmr, Fcrl1, Fdx1, Fem1a, Fermt1, Fgd1,
Fgd3, Fgd4, Fgd6, Fgf20, Fgf4, Fgfr2, Fggy, Fgl2, Fgr, Fh1, Fignl1, Fis1, Fitm2, Fiz1, Fkbpl, Flad1, Flt3, Fmc1, Fmo2, Fmr1, Fn3k, Fnbp4, Fndc1, Fndc3a, Fndc3c1,
Foxc2, Foxn1, Foxp2, Fpgs, Frg1, Frmd4b, Frmd5, Fry, Fscn1, Fshb, Ftcd, Fto, Fubp3, Fus, Fv1, Fxn, Fyb1, Fzr1, G3bp1, Gaa, Gab3, Gabarap, Gabbr1, Gabpa, Gabpb2,
Gabrb3, Gadd45a, Gak, Gale, Galk1, Galk2, Galm, Galnt15, Galnt3, Galnt4, Galt, Ganc, Gar1, Gars1, Gask1b, Gast, Gata1, Gatd1, Gba1, Gbe1, Gbf1, Gbgt1, Gbp4, Gbp5, Gbp7,
Gbp8, Gbp9, Gcc1, Gcc2, Gcfc2, Gckr, Gcnt1, Gdap1l1, Gdap2, Gdf9, Gdi1, Gdi2, Gem, Gfm1, Gfm2, Gfpt2, Gfra1, Gfra3, Ggh, Ggps1, Ggt1, Ggta1, Ghdc, Gid8, Gigyf1,
Gigyf2, Gimap1, Git2, Gja4, Gjb6, Gkn2, Gla, Glb1, Glb1l, Glcci1, Glce, Gle1, Glipr1, Glis1, Glmp, Glrx5, Gls, Glyr1, Gm10118, Gm10642, Gm10715, Gm10717, Gm10719, Gm10720, Gm10722,
Gm10778, Gm10782, Gm10800, Gm10801, Gm10803, Gm10912, Gm10941, Gm11168, Gm1123, Gm11437, Gm12258, Gm12728, Gm12887, Gm12888, Gm14496, Gm14862, Gm15128, Gm15217, Gm16253, Gm17067, Gm17651, Gm19684, Gm20390, Gm20422, Gm20441,
Gm20458, Gm20715, Gm21738, Gm21915, Gm26596, Gm26965, Gm26992, Gm27029, Gm28041, Gm28044, Gm28557, Gm42674, Gm42688, Gm42791, Gm49486, Gm5141, Gm5617, Gm6034, Gm6309, Gm6525, Gm7008, Gm9376, Gm973, Gm9758, Gmfg,
Gmppa, Gmpr2, Gna12, Gna15, Gnai1, Gnai3, Gnao1, Gnas, Gngt2, Gnl3, Gnpda2, Gnptab, Golga1, Golga7, Golga7b, Golgb1, Gopc, Gosr1, Gpa33, Gpalpp1, Gpank1, Gpatch4, Gpcpd1, Gpi1, Gpn1,
Gpn2, Gpn3, Gpr108, Gpr12, Gpr137c, Gpr142, Gpr152, Gpr155, Gpr19, Gpr22, Gpr61, Gpr87, Gprasp1, Gramd1a, Gramd1b, Gramd1c, Gramd2a, Gramd4, Grap, Grb2, Grcc10, Grin1, Grin3b, Grip2, Gripap1,
Grk1, Grm6, Grm7, Grp, Grpel2, Gsdmc, Gsk3b, Gsr, Gsta2, Gstm1, Gstm4, Gstm6, Gstt1, Gstt3, Gtf2f1, Gtf2h1, Gtf2h2, Gtf2h3, Gtf2h4, Gtf3c3, Gtf3c6, Gtpbp2, Gtpbp4, Gtsf2, Gucy2c,
Gucy2f, Guf1, Gxylt2, Gyg1, Gys1, H13, H2-Aa, H2-DMb2, H2-Eb1, H2-K1, H2-M10.3, H2-Ob, H2-Q4, H2-Q6, H2-Q7, H2-T10, H2-T22, H2-T23, H2-T24, H2-T25, H2ac10, H2ac11, H2ac12, H2ac13, H2ac15,
H2ac20, H2ac22, H2ac23, H2ac4, H2ac6, H2ac7, H2ac8, H2aj, H2az1, H2bc12, H2bc14, H2bc18, H2bc21, H2bc3, H2bc4, H2bc7, H3c1, H3c2, H4c1, Haao, Hadha, Hadhb, Hao2, Hapln3, Hapln4,
Harbi1, Hat1, Haus3, Haus5, Haus7, Hax1, Hcls1, Hcrtr2, Hcst, Hdac4, Hdac5, Hdac7, Hectd3, Hectd4, Hemgn, Hemk1, Herpud1, Hes3, Hes6, Hexb, Hexim1, Heyl, Hgfac, Hhex, Hibadh,
Hif1an, Higd2a, Hikeshi, Hinfp, Hip1, Hip1r, Hira, Hirip3, Hist1h2ap, Hjurp, Hlcs, Hltf, Hmg20a, Hmg20b, Hmgb1, Hmgn5, Hmox2, Hnf4a, Hnrnpa3, Hnrnpab, Hnrnpf, Hnrnph1, Hnrnph2, Hnrnpl, Hnrnpm,
Hnrnpr, Homer1, Homer3, Hook1, Hook2, Hoxa10, Hoxd12, Hpcal4, Hps5, Hpse, Hpse2, Hr, Hrh1, Hrh3, Hrh4, Hrob, Hs3st3b1, Hsd3b5, Hsdl2, Hsf2, Hsf2bp, Hsh2d, Hsp90ab1, Hspa8, Hspa9,
Hspb1, Hspbp1, Hspg2, Hsph1, Htr2b, Htra1, Htra4, Hyal3, Hycc2, Hypk, Iars1, Ibtk, Ica1, Id1, Id2, Idh1, Idi1, Ier2, Ier5l, Ifi209, Ifi211, Ifi214, Ifi27l2a, Ifi35, Ifi47,
Ifit1bl1, Ifit2, Ifna7, Ifne, Ifngr1, Ifrd1, Ifrd2, Ift140, Ift20, Ift46, Ift70a1, Igf2r, Igfn1, Ighv1-26, Ighv5-16, Ighv6-4, Igkc, Igkv12-46, Igkv13-84, Igkv15-103, Igkv3-3, Igkv4-57-1, Iglc2, Iglj2, Igtp,
Ik, Ikbkb, Il16, Il1a, Il1rap, Il22, Il2rg, Il31, Il5ra, Ilf2, Ilf3, Ilk, Immt, Imp4, Impdh2, Ing3, Ing4, Inip, Ino80, Ino80b, Ino80d, Ino80e, Inpp1, Inpp4a, Inpp5a,
Inpp5f, Ints1, Ints10, Ints8, Invs, Ip6k1, Ipo4, Ipo8, Iqcc, Iqcj, Iqschfp, Irag1, Irag2, Irak2, Irak3, Irak4, Irf9, Irgm2, Irgq, Isg20, Isl1, Ist1, Isy1, Itga4, Itgal,
Itgb1bp1, Itgb2l, Itgb3, Itgbl1, Itih1, Itpkb, Itpr3, Itprip, Itsn1, Ivd, Izumo1r, Jade1, Jagn1, Jmjd1c, Jmjd8, Jpt2, Jtb, Kalrn, Kank3, Kansl1, Kat7, Kat8, Katnal2, Katnip, Kbtbd11,
Kbtbd12, Kbtbd4, Kbtbd7, Kcna6, Kcnab2, Kcnj1, Kcnj15, Kcnn4, Kcp, Kctd10, Kctd18, Kctd4, Kdg4, Kdm1a, Kdm2b, Kdm4a, Kdm4b, Khdc4, Khsrp, Kif11, Kif18a, Kif1b, Kif20a, Kif20b, Kif21b,
Kif2c, Kif4, Kifbp, Kin, Kirrel3, Klc4, Klf13, Klf8, Klhdc4, Klhl11, Klhl15, Klhl20, Klhl23, Klhl28, Klhl6, Klk1b27, Klk1b5, Klk6, Klra1, Klrh1, Klrk1, Kmt5b, Kmt5c, Knl1, Kremen2,
Krr1, Krt34, Krt4, Krt71, Krtap19-2, Krtap8-1, Krtcap2, Kti12, Kynu, L1cam, L3mbtl2, L3mbtl4, Lactb2, Lactbl1, Lamb3, Lamtor1, Lamtor2, Lamtor4, Lancl2, Laptm5, Large2, Lars1, Las1l, Lat2, Lce1a1,
Lce1l, Lcn3, Lcn6, Lcp2, Ldha, Ldlrad3, Lef1, Lenep, Leng9, Letm1, Letm2, Lgals3, Lgals4, Lhfpl7, Lhx1, Lias, Liat1, Lilrb4a, Lilrb4b, Limd2, Lin37, Lin52, Lin9, Lingo2, Lingo3,
Lix1l, Llgl1, Llph, Lmbrd1, Lmf1, Lmna, Lmo2, Lmo7, Lnpep, Lnpk, Lonp1, Loxhd1, Lpar1, Lpcat1, Lratd2, Lrp10, Lrpprc, Lrrc14b, Lrrc27, Lrrc3, Lrrc31, Lrrc3c, Lrrc45, Lrrc51, Lrrc61,
Lrrc71, Lrrc8a, Lrrfip2, Lrsam1, Lrwd1, Lsm10, Lsm2, Lsm4, Lsm5, Lsm7, Lsp1, Lsr, Lss, Ltn1, LTO1, Luc7l, Luc7l3, Lxn, Ly6d, Ly9, Ly96, Lyl1, Lyrm1, Lyrm7, Lyrm9,
Lysmd1, Lysmd4, Mab21l2, Macc1, Maco1, Mad2l1, Mad2l1bp, Mael, Magohb, Mak16, Mall, Man1a2, Man1b1, Man2a1, Man2b1, Man2c1, Manf, Map2, Map2k1, Map3k11, Map3k14, Map3k3, Map4, Mapk1, Mapk10,
Mapk14, Mapk15, Mapk8ip3, Mapre2, Marchf2, Marchf7, Marcks, Mark2, Mars1, Maskbp3, Mast2, Matr3, Mbd2, Mbd6, Mbip, Mbtd1, Mcat, Mcc, Mccc1, Mcee, Mcf2, Mcf2l, Mcm10, Mcm3, Mcm7,
Mcoln1, Mcts1, Mdh1, Mdm2, Mdm4, Mdn1, Me3, Meaf6, Mecom, Med1, Med17, Med21, Med24, Med25, Med28, Med4, Med7, Med8, Mef2b, Mef2c, Mef2d, Megf11, Meioc, Mepce, Mertk,
Metrnl, Mettl1, Mettl14, Mettl15, Mettl2, Mettl25, Mettl3, Mettl6, Mfap1a, Mfap1b, Mff, Mfn1, Mfng, Mfsd1, Mgarp, Mgat1, Mgat4a, Mgat4b, Mgat5, Mgme1, Mia2, Mical2, Micall2, Micu1, Micu3,
Mien1, Mier1, Miip, Mindy3, Mink1, Mipep, Mipol1, Mitd1, Mkln1, Mknk1, Mlx, Mlxipl, Mmachc, Mmd, Mmd2, Mmgt2, Mmp12, Mmp13, Mmp25, Mnd1, Mnt, Mob1a, Mob4, Mocs2, Mogs
